Organism: Homo sapiens
Source: ChEA3, GTEx co-expression library
Content: the 300 genes whose expression follows the factor's most closely across GTEx samples

Co-expressed genes (300):
MAP3K15, FDXR, AKR1B1, AS3MT, MGARP, CYP11A1, CYP17A1, SOAT1, GSTA4, ZNF275, RMDN2, RARRES2, HSD3B2, CYP21A2, EPHX1, AMHR2, TMEM138, LINC01807, GASK1B, ARHGEF40, GSTA3, SLC16A9, AOX1, STAR, C2CD2,
RGN, RDX, LINC01502, ZNF280A, ALAS1, CREBL2, GALM, PLBD2, LONP1, TBC1D8B, SLC8B1, C1QTNF1-AS1, UROD, KCNK3, SREBF1, SCARB1, CYB5B, CYB561A3, ABCB1, CTNNAL1, LINC01778, KLHL4, GSTA1, SLC47A1, FDX1,
DHCR24, CTSA, DDB1, ELP1, LINC00887, ASB4, ABCF3, GNS, RBBP7, TKFC, SNTB1, CYP17A1-AS1, TBX3, KCNJ5, PYY2, NR0B1, TM7SF2, CYP11B1, AQP11, KCNN2, MORC4, MRPL49, PPIAP46, SULT2A1, AADAC,
KCNK2, HDHD3, KCTD3, PEX3, IREB2, CYP2W1, MCOLN3, ZBED10P, ZSWIM5, BABAM2, LINC02691, SLC16A2, NCBP2L, TRIM24, QPCT, NR5A1, DNAI3, SCAP, PORCN, CERS2, MAP3K5, CELA1, MINAR1, ABCC3, NIT1,
NCKAP5L, ATR, MCFD2, LRMDA, PRLR, CCN3, CLRN1, MED12, PAPSS2, ALAD, IDH1, LINC02363, SLC40A1, PDGFD, RARS2, NAT9, C8orf33, WHRN, GSTA5, ZNF503-AS2, ADGRV1, SLC35F5, RBM43, HELQ, ELMOD2,
ZNF616, CDKN1C, SGSH, DLK1, MINPP1, LDAH, PABPC5, MYO7A, PARP11, MRAP, VAT1, MOCOS, GASK1B-AS1, SAT2, PHACTR2, SLC23A2, QPRT, TXNRD2, C1RL, PLEK2, ABCA1, ING2, LMBR1, PPIF, GNPTG,
SEMA3B, TK2, KCNQ1, CIMIP2B, FBXO9, TMEM209, XPNPEP3, ZNF75D, IFITM10, ORAI3, SCML2, LINC00174, ZNF641, SLC46A1, LINC01814, ZNF491, ARHGEF28, RWDD4, L3MBTL3, ALKAL2, MTFR1L, BORCS7, TRAPPC11, ALG14, CILK1,
KCNQ1OT1, ETAA1, COX19, TTC8, COBLL1, AAAS, COMMD4, INTS9, ABCD1, RANBP10, PRDX3, SIMC1, DCAF10, NRK, AKAP7, HIBADH, SUPT3H, KLHDC8B, ANKRD52, MISO1, PYROXD2, PEBP1, CTNS, TBC1D19, NBPF1,
CDAN1, EVI5, DDR2, GLMP, BBS2, VEPH1, METTL17, VSTM4, POR, SERPINA5, PNKP, MKS1, CYP21A1P, BCAT2, FBXL4, JADE3, HFE, MRPL33, ALDH3A2, FADS2, DNAJB12, ZMYM3, ZMIZ1-AS1, COX18, ECE1,
KCTD14, SLC66A3, H3-7, COX7A2L, TXN2, ZNF836, ERMAP, SHH, SNORA59B, PDSS2, BRAT1, PARP3, ETFBKMT, INVS, WDR73, MTRNR2L5, TAS2R10, ELAC1, PLAGL1, PCED1B, KCNG3, ZNF449, OSBP, SMARCA1, ACCS,
INAFM1, UNC119B, CYP20A1, COX15, PARP16, GLT8D1, PLEKHA5, PAQR5, MIR4478, CLCN2, EDA, SIL1, HDAC3, THEM4, ERMARD, MPV17, LRRC61, TRUB1, LINC01252, DMAP1, TRAPPC2L, BTBD19, USP53, HS2ST1, ZFHX4,
TMEM200A, MCF2, ERGIC1, TMCO6, NANOGP8, LEMD1-AS1, GNPDA1, TMEM218, TMEM106B, PBX3, ZNF160, CNTLN, METAP1D, ZNF214, MGST1, ACSF2, PTGFR, EXTL3-AS1, LRRC58, LINC02243, FAM114A1, LRRC42, ZMYM1, RER1, ZNF618

Transcription factor: NANOG (Nanog homeobox)
